# nuclear estrogen receptor activity

Organism: Macaca mulatta
Source: Gene Ontology annotations
Aspect: molecular function
Evidence codes: IBA biological aspect of ancestor; IEA electronic annotation; ISS sequence or structural similarity

A nuclear receptor activity regulated by estrogen binding and modulating the transcription of specific gene sets transcribed by RNA polymerase II.

Genes annotated directly (4):
- ESR1 (estrogen receptor 1): enables, IEA
- ESR2 (estrogen receptor 2): enables, IEA
- GPER1 (G protein-coupled estrogen receptor 1): enables, IBA; IEA; ISS
- PDE3A (phosphodiesterase 3A): enables, IEA

Identifier: GO:0030284
Parent terms: is a nuclear steroid receptor activity
